# PD242773

Organism: Homo sapiens
Source: Probes & Drugs

Targets (5):
- HPGD (15-hydroxyprostaglandin dehydrogenase): biochemical pActivity 4.6
- FTL (ferritin light chain): biochemical pActivity 4.3
- ALDH1A1 (aldehyde dehydrogenase 1 family member A1): biochemical pActivity 4.4
- LMNA (lamin A/C): biochemical pActivity 4.9
- RAB9A (RAB9A, member RAS oncogene family): biochemical pActivity 5.25
